Gene set: fatty acid beta-oxidation (GO:0006635)
Species: Caenorhabditis elegans
Database: WormEnrichr library GO Biological Process AutoRIF
Set type: genes linked to the term through PubMed papers that mention both

Genes (55):
nhr-13, dhs-28, dsc-4, pept-1, pod-2, mev-1, fat-5, ech-1.1, pha-4, glp-4, daf-12, kat-1, nhr-66, daf-16, acox-1.2, nhr-49, gpd-3, K07C5.2, daf-22, drl-1, fat-6, daf-2, maoc-1, tub-1, skn-1,
aak-2, cebp-2, xbp-1, fasn-1, fat-7, elo-2, acox-1.1, sir-2.1, acs-2, ahr-1, nhr-80, klf-3, eat-2, nhr-8, mdt-15, nhr-71, bbs-1, F46C5.9, kri-1, vit-5, acbp-1, icl-1, fat-2, acaa-2, acs-1,
aak-1, nhx-2, lbp-5, let-721, tcer-1
